mmu-miR-6958-5p
Mus musculus, DIANA-TarBase v9

Targets supported by HITS-CLIP (3):
Bmpr1a Cdk5rap3 Papola
